H3K9ac NT2-D1 hg19
Homo sapiens, Enrichr library ENCODE Histone Modifications 2015

Set type: genes marked by a histone modification in a cell type, from ChIP-seq
Resource: http://genome.ucsc.edu/ENCODE/downloads.html

Genes (2000):
A1BG, AARD, ABCA5, ABCB4, ABCB7, ABCC4, ABCF3, ABCG2, ABHD13, ABHD14B, ABHD18, ABHD5, ACAD10, ACAN, ACE, ACOT9, ACOX1, ACOX2, ACP2, ACSM5, ACTB, ACTMAP, ACTR10, ACVR1, ACVR2A,
ADA, ADAM12, ADAMTS14, ADAMTS20, ADAMTS6, ADAMTSL3, ADAT2, ADCY2, ADCY8, ADD3, ADGB, ADGRA2, ADGRF3, ADI1, ADK, ADNP, ADPRM, AFG2A, AGBL4, AGK, AGXT, AHCTF1, AHCY, AHSA1, AIFM1,
AIG1, AKAP10, AKAP7, AKAP9, AKR7A2, ALDH3A2, ALDH4A1, ALG14, ALG2, ALG6, ALG8, ALKBH4, ALKBH7, ALOX12, ALX1, AMDHD2, AMER2, AMIGO1, AMZ2P1, ANAPC1, ANAPC16, ANAPC7, ANKDD1A, ANKK1, ANKRD26P3,
ANKRD29, ANKRD34A, ANKRD40, ANKZF1, ANO4, ANO5, ANXA4, AP1AR, AP1M1, AP2A2, AP3M1, AP3S1, AP5M1, AP5S1, APBB3, APCDD1L, APEX2, APOBEC3C, APOC1, APOM, AQP5, ARAP1, AREL1, ARFIP2, ARHGAP10,
ARHGAP26, ARHGAP31, ARHGAP4, ARHGEF40, ARK2N, ARL5C, ARMC2, ARMC3, ARMC6, ARMC7, ARMC9, ARMCX4, ARMH4, ARNT2, ARSD, ARSK, ASB1, ASCC3, ASIC2, ASTE1, ASXL1, ATAD1, ATAD2B, ATF4, ATG12,
ATG3, ATG9A, ATOX1, ATP2A2, ATP5MC2, ATP6V1D, ATP6V1E1, ATP7A, ATP7B, ATRIP, ATXN7L2, AUP1, AURKC, AXIN1, B3GNT3, B9D2, BANP, BATF3, BBS2, BBS9, BCAN, BCAS2, BCL2L13, BCLAF1, BCO1,
BCS1L, BICRA, BLM, BMP2K, BMS1P4, BNC2, BOK-AS1, BORCS7, BORCS7-ASMT, BPHL, BPNT1, BRD9, BRF1, BST1, BTBD10, BTBD7, BUB1, C10orf53, C11orf24, C11ORF48, C11orf86, C12orf42, C12orf60, C16orf46, C16orf86,
C18ORF21, C1orf174, C1orf220, C1orf35, C1QTNF6, C22orf23, C2CD2, C4orf36, C8orf82, CA14, CABCOCO1, CACNB1, CALB2, CAMK4, CAMKMT, CAMSAP2, CAND2, CAP1, CAPG, CAPS2, CAPZA1, CARD10, CARD8-AS1, CARINH, CARMIL1,
CARMIL3, CASP9, CATSPERE, CBLB, CBLL1, CCDC110, CCDC124, CCDC134, CCDC15, CCDC170, CCDC178, CCDC25, CCDC28A, CCDC57, CCDC63, CCDC78, CCDC82, CCDC85A, CCKBR, CCNA1, CCS, CCT6B, CD24, CD300LG, CD83,
CDC25B, CDC26, CDC37, CDC42EP5, CDC42SE1, CDCA5, CDH11, CDH2, CDH24, CDK11B, CDK6, CDK8, CDPF1, CDYL2, CEBPZ, CELSR2, CENATAC, CENPH, CENPI, CEP162, CEP192, CEP290, CEP70, CEP78, CEP83,
CFAP210, CFAP418, CFAP53, CFAP69, CFAP90, CFL1P1, CGGBP1, CGREF1, CHD3, CHD8, CHERP, CHGB, CHMP1A, CHPT1, CHRDL1, CHRDL2, CHRNA7, CHRNB4, CHST13, CHST4, CHSY3, CIAO3, CIART, CITED1, CKMT2,
CLCN4, CLCN7, CLDN1, CLDN23, CLEC1A, CLSTN1, CLTC, CLUH, CLVS2, CMC1, CMPK1, CMPK2, CMSS1, CMTM1, CMYA5, CNOT10, CNOT8, CNTN5, COA5, COA6, COBL, COBLL1, COG8, COIL, COL14A1,
COL21A1, COL26A1, COMMD10, COMMD3, COMMD3-BMI1, COPB2, COPG1, COPG2, COQ5, COQ6, CORO1B, CORO7, CORO7-PAM16, COX4I1, COX5B, CPEB1, CPLANE1, CPSF4, CPVL, CRABP2, CRACR2A, CRACR2B, CREBL2, CROCC, CROT,
CRTAP, CRYGN, CRYL1, CSGALNACT2, CSRP2, CSTF1, CSTF2, CT62, CTDP1, CTNS, CTSC, CUL9, CUTC, CWC25, CWC27, CWH43, CXCL1, CXCL3, CXCR4, CYB561D2, CYB5D1, CYP2J2, CYP2S1, CYP39A1, CYP4V2,
DAW1, DCAF15, DCC, DCTN5, DCTN6, DDIT4L, DDX19A, DDX54, DDX6, DDX60L, DELE1, DENND11, DERA, DEUP1, DHRS1, DHRS4L1, DHX29, DHX35, DHX57, DIRAS2, DIRAS3, DISP1, DISP3, DLG5, DLL1,
DMAP1, DMPK, DMXL1, DNAAF10, DNAH10, DNAH7, DNAH8, DNAJA3, DNAJB14, DNAJB6, DNAJC10, DNAJC19, DNAJC22, DNAJC24, DNAJC30, DNAL1, DOCK1, DOCK5, DOCK7, DOK6, DOLK, DPH5, DPM1, DPM2, DPP6,
DPY19L2, DPY19L2P2, DPY19L4, DPY30, DRAM2, DRC1, DRC5, DRC8, DSCAM, DTWD1, DTWD2, DTYMK, DUOX1, DUS4L, DUSP3, DXO, DYNLT5, DYRK3, DZANK1, DZIP3, ECHDC2, EDEM2, EDF1, EDN1, EDN2,
EEF1AKMT2, EFCC1, EFL1, EFNA1, EFNA4, EGFLAM, EHHADH, EIF2B4, EIF4ENIF1, EIF5A, EIPR1, ELAC2, ELOB, ELP4, EMB, EMBP1, EMC7, EMC8, EME1, EML5, ENDOV, ENKD1, ENOX1, ENPP1, ENTPD2,
ENTPD3, EPB41L3, EPB41L4A-DT, EPC2, EPN1, EPO, EPSTI1, ERAL1, ERBIN, ERCC1, ERCC6, ERH, ERICH6, ERICH6B, ERLEC1, ERMARD, ERP29, ETS2, ETV7, EVA1C, EXOC3, EXOC3-AS1, EXOC5, EXOSC4, EXOSC7,
F5, FABP5P3, FAHD2A, FAM111A, FAM114A2, FAM120A2P, FAM149A, FAM149B1, FAM168A, FAM168B, FAM174B, FAM174C, FAM184B, FAM193A, FAM216A, FAM227B, FAM234B, FAM24B, FAM24B-CUZD1, FAM91A1, FARSB, FASTKD4, FAT4, FBLN5, FBXO16,
FBXO17, FBXO22, FBXO33, FBXO39, FBXO4, FBXO45, FBXO5, FBXO8, FCF1, FCHSD2, FCSK, FFAR4, FGF14-IT1, FGF19, FHIT, FHOD3, FKBP10, FKBP15, FKRP, FKTN, FLCN, FLJ32224, FLT3, FLVCR1-DT, FLVCR2,
FMNL1, FNDC3A, FNTA, FOXC1, FOXD1, FRA10AC1, FREM3, FRY, FTH1, FUT2BP, FXYD5, FZD2, FZD3, GAB1, GABPB1-IT1, GABRA5, GABRB1, GABRB2, GABRB3, GABRG3, GALNT5, GALNT6, GAN, GATA2, GATD1,
GATD3, GBGT1, GCC2, GCN1, GCOM1, GDAP1L1, GDAP2, GDI2, GDPD5, GFI1, GFM2, GFPT1, GFUS, GGA1, GGH, GID8, GJA3, GLI4, GLIPR1L1, GLIPR2, GLMN, GLOD4, GLP1R, GLRA4, GLT1D1,
GLT8D2, GLUD2, GLYR1, GMDS, GNAI3, GNAQ, GNG4, GNMT, GNPTG, GNRHR2, GNS, GOLT1B, GORAB, GPAM, GPAT3, GPATCH11, GPR101, GPR37L1, GPR83, GPRASP3, GPRIN2, GPS2, GPX1, GRAMD1B, GRHL2,
GRHPR, GRIN2D, GRIN3B, GRIPAP1, GSEC, GSPT1, GSTM1, GSTM4, GSTZ1, GTF2F1, GTF3C1, GTPBP10, GTSE1, GUSBP5, HACD2, HACL1, HAP1, HARS2, HASPIN, HCFC2, HCK, HDGFL3, HDHD2, HEATR5B, HEBP1,
HECTD2, HENMT1, HERC1, HEXA, HEXA-AS1, HEXIM1, HEYL, HHIPL1, HIGD1A, HIGD2A, HLCS, HMCN1, HMGN4, HNRNPUL2, HNRNPUL2-BSCL2, HOMER2, HOXB1, HOXD11, HRCT1, HS1BP3, HS3ST2, HSD3B7, HSF4, HSPA12A, HSPA4L,
HSPA6, HTR7, HYCC2, HYI, IBTK, ICA1L, ICAM5, IDH3B, IDI1, IER2, IFNAR1, IFNLR1, IFT122, IFT22, IFT52, IFT70A, IFT70B, IFT74, IGF2BP2, IGFBP3, IGHMBP2, IL12A, IL17D, IL1RAPL2, IL4R,
IL6, IL6ST, IMP4, INAFM1, INO80, INPPL1, INTS14, INTS15, IQCC, IQCK, IRF3, IRF6, IRX3, IRX6, ISG20L2, ISM2, ITFG1, ITGA1, ITGA9, ITGB1, IWS1, JAK2, JAK3, JAZF1-AS1, KANK1,
KAT2A, KAT2B, KAT6B, KAZALD1, KBTBD11, KBTBD4, KCNA3, KCNA5, KCNH3, KCNJ6, KCNK6, KCNS1, KCNS3, KCNT1, KCTD10, KCTD11, KCTD15, KCTD5, KDR, KHDC4, KIAA0825, KIAA1586, KIAA1958, KIF12, KIF13A,
KIF18A, KIF9, KIFC2, KIRREL2, KLHDC4, KLHL12, KLHL18, KLHL2, KLHL28, KLHL42, KNOP1, KPTN, KREMEN2, KRIT1, KRT7, KRT8, KY, LACC1, LACTB, LAD1, LAMTOR2, LCLAT1, LDAH, LDB3, LDHD,
LEKR1, LEPROTL1, LGI2, LHFPL4, LHX5, LINC00092, LINC00111, LINC00310, LINC00336, LINC00339, LINC00526, LINC01530, LINC03042, LIPG, LLPH, LMF1, LOC100009676, LOC100128071, LOC100128098, LOC100128531, LOC100128788, LOC100129518, LOC100130238, LOC100130581, LOC100130987,
LOC100131060, LOC100131067, LOC100132215, LOC100132526, LOC100132774, LOC100134713, LOC100287015, LOC100287177, LOC100287944, LOC100288846, LOC100289511, LOC100294362, LOC100505483, LOC100505678, LOC100505681, LOC100505715, LOC100505806, LOC100506083, LOC100506178, LOC100506409, LOC100506844, LOC100506994, LOC100507218, LOC100507240, LOC100507250,
LOC100507266, LOC100507462, LOC100507564, LOC100507589, LOC144486, LOC148189, LOC158376, LOC200726, LOC202781, LOC219347, LOC255512, LOC283481, LOC283731, LOC283922, LOC284023, LOC284395, LOC285540, LOC286190, LOC339290, LOC375190, LOC386758, LOC388630, LOC389033, LOC389765, LOC392232,
LOC399815, LOC400548, LOC400891, LOC401397, LOC439994, LOC440288, LOC595101, LOC63930, LOC641298, LOC642846, LOC643770, LOC643923, LOC646762, LOC647323, LOC647979, LOC678655, LOC728613, LOC729013, LOC730091, LOC91149, LONRF3, LPAR1, LPAR3, LRBA, LRFN2,
LRFN3, LRR1, LRRC1, LRRC37A3, LRRC46, LRRC71, LRRC75B, LRRC8B, LRRFIP2, LRRK1, LRRTM1, LRWD1, LSM1, LSM10, LSM3, LTBP3, LY75, LY75-CD302, LYAR, LYRM2, LYRM4, LYSMD1, LYSMD3, LZTS3, M1AP,
M6PR, MAEA, MAGED1, MAGEH1, MAGOH, MAN2B1, MAN2B2, MAN2C1, MANBA, MANEA, MANSC1, MAP1A, MAP1LC3B2, MAP3K10, MAP3K11, MAP3K13, MAP3K15, MAP3K4, MAP7, MAPK13, MAPK6, MARCHF7, MARF1, MATCAP1, MATCAP2,
MAU2, MBD4, MBTPS1, MCCC2, MCEE, MCM2, MCPH1, MDC1, MDGA1, MDH1, MDK, MDM2, MDN1, MED18, MED7, MED8, MEGF10, MEPCE, MET, METAP1D, METTL15, METTL26, METTL4, METTL8, MFAP3,
MFAP3L, MFSD1, MFSD6, MGAT2, MGC72080, MICOS10, MICOS10-NBL1, MICU3, MIF4GD, MIMS1, MIPOL1, MIR124-1, MIR1468, MIR1469, MIR150, MIR193A, MIR21, MIR219A2, MIR219B, MIR3190, MIR3191, MIR3613, MIR3621, MIR3661, MIR3665,
MIR3936HG, MIR4323, MIR4482, MIR4492, MIR4658, MIR4664, MIR4669, MIR4734, MIR4741, MIR4767, MIR4783, MIR4787, MIR497HG, MIR632, MIR9-3, MIR96, MIS12, MIS18A, MISO1, MIXL1, MLLT11, MLX, MME, MMP23B, MMP9,
MMUT, MNMIP1, MOB3A, MOCS2, MON1A, MON1B, MOXD1, MPDU1, MPHOSPH10, MPI, MPZL3, MRM3, MRNIP, MRPL10, MRPL13, MRPL21, MRPL27, MRPL32, MRPL33, MRPL39, MRPL43, MRPL46, MRPL47, MRPL55, MRPL9,
MRPS11, MRPS12, MRPS16, MRPS2, MRPS23, MRPS27, MRPS7, MRTFB, MSL3, MT1L, MT1M, MT3, MTARC2, MTBP, MTCH1, MTERF4, MTFR1, MTG2, MTHFD2L, MTIF2, MTMR10, MTMR2, MTRF1L, MTX1, MXD3,
MXD4, MYCBP, MYCNOS, MYD88, MYH11, MYLK3, MYNN, MYO6, MYZAP, NAA15, NAA38, NANP, NAPEPLD, NAPRT, NARF, NARS1, NARS2, NATD1, NBEAL2, NBPF3, NCAPD3, NCK1, NCOR1, NCR3LG1, NCSTN,
NDC80, NDE1, NDUFA13, NDUFA9, NDUFAF1, NDUFAF7, NDUFB3, NDUFB5, NDUFB8, NDUFS3, NEBL, NECAP1, NECTIN1, NEDD4, NEK11, NEK2, NEK4, NELFB, NEMP2, NENF, NEU4, NEURL1, NFKBIZ, NFS1, NGF,
NGRN, NHSL2, NICN1, NIF3L1, NIP7, NIPA1, NIPAL1, NIPAL4, NIPBL, NIPSNAP2, NIT2, NKAIN3, NKRF, NKX1-2, NLGN3, NLN, NME5, NME6, NMU, NOL4L, NOL7, NOL8, NONO, NOP14-AS1, NOP53,
NOP9, NOTCH3, NPDC1, NPHS2, NPW, NPY2R, NR1H2, NR2E3, NR4A3, NRF1, NSA2, NSMCE2, NSUN3, NT5DC2, NTSR1, NUCB2, NUDT11, NUDT14, NUDT21, NUDT22, NUDT6, NUF2, NUFIP1, NUP107, NUP133,
NUP188, NUP214, NUP85, NVL, OBSCN, ODF2L, OFD1, OGFOD1, OGFRL1, OLFML2B, OPHN1, ORC1, ORC2, ORC3, ORC5, ORC6, ORMDL1, OSBPL6, OSR1, OSTM1, OTUD5, OTULIN, OVCA2, OXLD1, OXNAD1,
OXSR1, P2RX6, P2RY2, PABIR1, PAICS, PAIP2, PALB2, PALM2AKAP2, PAMR1, PANK4, PAPOLA, PARK7, PARP14, PARPBP, PASK, PATL1, PAWR, PAX5, PBK, PCBD2, PCBP1, PCDHA13, PCDHA4, PCDHAC1, PCGF1,
PCLO, PCM1, PCOTH, PCSK4, PCYT1A, PDAP1, PDCD11, PDE1C, PDE3A, PDHB, PDK2, PDSS1, PDSS2, PDZK1IP1, PDZRN4, PEAR1, PECR, PEG10, PET100, PEX11A, PEX11B, PEX11G, PEX12, PEX13, PEX3,
PEX5, PEX6, PGCKA1, PGLS, PGM2L1, PGM5, PHAF1, PHETA2, PHF5A, PHF8, PHIP, PHKA1, PHKA2, PHOSPHO2, PHOSPHO2-KLHL23, PIAS3, PIGB, PIGF, PIGG, PIGP, PIGS, PIGV, PIGX, PIK3AP1, PITHD1,
PITPNM1, PLA2R1, PLAAT1, PLAAT5, PLAC9, PLAGL2, PLAU, PLAUR, PLBD1, PLCB1, PLCG1, PLCXD1, PLCXD2, PLEKHA3, PLEKHH1, PLEKHM3, PLEKHN1, PLGRKT, PLK3, PLOD1, PLPP4, PLPPR1, PLS1, PMM2, PMPCA,
PMS2, PMS2P1, PNRC2, PODNL1, POFUT1, POLD2, POLDIP2, POLE4, POLQ, POLR1A, POLR1H, POLR2F, POLR3GL, POMP, PON2, POP1, POP5, PORCN, POU2AF3, PPFIA2, PPFIBP2, PPIF, PPIL2, PPIL6, PPM1L,
PPP1R3G, PPP1R42, PPP2R1B, PPP2R3B, PPP2R5B, PPP3CC, PPP5C, PPP6C, PRDM1, PRDM10-DT, PRDM2, PREPL, PRH1-PRR4, PRICKLE3, PRICKLE4, PRIM2, PRKAA1, PRKAA2, PRKCQ, PRKRA, PRKY, PRNP, PROK2, PRORSD1P, PRPF31,
PRPF38A, PRPF4, PRR19, PRR29, PRRG4, PRSS12, PRSS23, PRUNE1, PRX, PRXL2C, PSMA2, PSMA5, PSMA7, PSMB3, PSMC3IP, PSMC5, PSMD5, PSME3, PSMG1, PSMG3, PTCD1, PTCD2, PTCD3, PTCH2, PTENP1,
PTOV1, PTPN14, PTPN18, PTPN23, PTPN5, PTPRCAP, PTPRF, PTRH2, PWP1, PXDN, PYGO2, QNG1, QSOX1, RAB11FIP2, RAB25, RAB27B, RAB3IL1, RAB6B, RABGGTA, RAD9A, RALA, RALGAPA2, RALYL, RAMAC, RAMP1,
RANBP2, RAP1GAP, RAP2C, RAPGEF5, RARRES1, RASA1, RASGRP2, RASSF10, RASSF3, RASSF5, RBBP5, RBBP8, RBIS, RBL1, RBM18, RBM25, RBM4, RBM4B, RBM7, RBM8A, RBMX2, RCAN3, RCAN3AS, RCE1, RCHY1,
RDH13, RELL2, REM1, REREP3, REXO4, RFC2, RFK, RFT1, RFTN2, RFX6, RGPD5, RGS10, RGS7BP, RHBDL3, RHCG, RHOD, RHOT1, RIC3, RIDA, RIMKLA, RIMKLB, RIMS2, RIOK1, RIOK3, RIPK2,
RIPOR2, RMC1, RMDN3, RNASEL, RNF123, RNF135, RNF138P1, RNF144B, RNF181, RNF182, RNF20, RNF207, RNF217-AS1, RNF25, RNF34, RNF40, RNFT1, RNLS, RNMT, RNU6ATAC, RO60, ROMO1, ROPN1L, RPAP3, RPE,
RPF2, RPL7L1, RPP25L, RPP40, RPS25, RPS6KA2, RPS6KA4, RPS6KB1, RPS6KB2, RRN3, RRP36, RSRP1, RTF2, RTL4, RTL8B, RTTN, RUFY1, RUNDC1, RUSC2, RWDD4, RXFP3, S100A2, S100A3, S100A4, S1PR1,
SAC3D1, SACK1B, SACS, SAMD12, SAMD14, SAP18, SAP30, SAP30BP, SAR1A, SARS2, SASS6, SAXO2, SAYSD1, SBK2, SBNO2, SCAF8, SCAMP2, SCAND3, SCFD1, SCN4B, SCN9A, SCNM1, SCNN1A, SCO1, SCUBE3,
SDHAP1, SDHAP2, SDHAP3, SDSL, SEC22C, SEC23A, SEC24B, SEC24C, SEC31B, SEMA3A, SEMA5A, SENP1, SENP2, SEPTIN7P2, SERINC5, SERPINE1, SERPINE2, SERPING1, SET, SETD1B, SETD2, SETD4, SETD6, SETD9, SFT2D1,
SFXN4, SGCE, SGF29, SGO1, SGTB, SH2B1, SH2D5, SHE, SHISA5, SHPRH, SHQ1, SIGMAR1, SKA3, SKAP1, SKP1, SKP2, SLBP, SLC10A7, SLC15A4, SLC16A13, SLC17A5, SLC19A1, SLC19A2, SLC22A15, SLC22A20P,
SLC25A11, SLC25A17, SLC25A24, SLC25A27, SLC25A32, SLC25A35, SLC25A38, SLC25A40, SLC25A46, SLC25A53, SLC26A8, SLC27A6, SLC2A1, SLC2A4, SLC30A6, SLC31A1, SLC38A10, SLC38A12, SLC38A9, SLC39A9, SLC45A4, SLC46A2, SLC47A1, SLC4A11, SLC5A7,
SLC66A1LP, SLC67A2, SLC6A11, SLC6A20, SLC6A4, SLC9A6, SLF1, SLF2, SLIT2, SLITRK1, SMARCA1, SMARCD3, SMARCE1, SMC2, SMC3, SMC6, SMCHD1, SMIM13, SMIM20, SMIM26, SMIM43, SMYD4, SNAP47, SNAPC3, SNED1,
SNORA41, SNORA50C, SNORA65, SNORA68, SNORD1B, SNORD2, SNORD25, SNORD44, SNORD4A, SNRNP200, SNRNP40, SNX10, SNX14, SNX17, SNX24, SORCS1, SOS1, SOS2, SP7, SPA17, SPAG4, SPAG5, SPAG5-AS1, SPAG8, SPATA20,
SPATA24, SPATA33, SPATA7, SPCS1, SPEG, SPIDR, SPIN3, SPIRE1, SPNS1, SPR, SPRED1, SPRED3, SPSB4, SPTLC1, SREBF1, SRP68, SRP72, SRRM4, SRRT, SSTR2, ST13, ST3GAL4, ST7L, ST8SIA3, ST8SIA4,
ST8SIA6, STAC, STAG3L4, STAM, STAP2, STARD8, STAT1, STAT6, STEAP3, STK16, STK3, STK36, STON1-GTF2A1L, STRIP2, STRN, STX18, STX4, STXBP6, SUCLG2, SUGP2, SULT1A2, SUMF2, SUPT3H, SUPT5H, SUPV3L1,
SUV39H1, SUV39H2, SWSAP1, SYNGR2, SYNJ2, SYNPO2, SYT1, SYT15, SYT17, SYT3, SYTL2, TAB2, TAC1, TACR3, TADA3, TAF1A, TAF2, TAF3, TAF5, TAF5L, TAF6L, TAF7, TAFAZZIN, TAL1, TALDO1,
TAOK1, TAPT1-AS1, TARS1, TBC1D1, TBC1D22A, TBC1D7, TBC1D9, TBKBP1, TBL1Y, TBX15, TBX20, TCAIM, TCP1, TCP11L2, TDG, TDRD3, TEFM, TF, TFAM, TFDP1, TFF3, TGFB1I1, TGFBRAP1, THADA, THAP2,
THAP6, THBS4, THOC1, THOC5, THYN1, TICAM1, TIFA, TIGAR, TIMM10B, TIMM17A, TIMM21, TIMM22, TIMM8B, TIRAP, TLCD2, TMA7, TMC5, TMC6, TMCO4, TMED1, TMED8, TMEM105, TMEM107, TMEM116, TMEM117,
TMEM126A, TMEM127, TMEM138, TMEM147, TMEM150A, TMEM167A, TMEM169, TMEM170B, TMEM179B, TMEM215, TMEM219, TMEM230, TMEM243, TMEM255B, TMEM267, TMEM37, TMEM39A, TMEM61, TMEM64, TMEM68, TMEM97, TMEM9B, TMPPE, TMTC2, TMTC3,
TNFAIP8, TNFRSF14, TNRC18, TNRC6A, TOLLIP, TOMM20L, TOMM6, TOP3A, TOPBP1, TP53BP1, TP53INP2, TP53TG1, TPGS1, TPM2, TRADD, TRAPPC11, TRAPPC2, TRHDE, TRIL, TRIM25, TRIM3, TRIM45, TRIM9, TRIP11, TRIP13,
TRMT11, TRPM3, TRPM7, TRPT1, TSEN2, TSG101, TSGA10IP, TSLIG2, TSNAXIP1, TSPAN12, TSPAN2, TSPEAR, TSR3, TSSK3, TST, TTC16, TTC23L, TTC27, TTC3, TTC38, TTC4, TTK, TTLL11, TTLL7, TUBA4B,
TUBB2A, TUBGCP4, TUBGCP6, TULP3, TWNK, TYW3, UBAC2-AS1, UBAP1, UBE2D4, UBE2G2, UBL5, UBN2, UBR1, UBR4, UBXN10, UBXN11, UBXN2A, UCHL3, UCP1, UEVLD, UFD1, UGCG, UGDH, ULK3, UNC50,
UQCC3, UQCRC2, UQCRQ, URB1-DT, URGCP, URM1, USP15, UTP25, VAMP1, VAV3, VMA12, VMA21, VMP1, VPS11, VPS50, VPS51, VPS53, VSTM2A, VTI1A, VWA2, VWA5B1, VWA5B2, VWA8, WAPL, WASH2P,
WASHC2A, WASHC2C, WASHC5, WBP11, WDFY3, WDPCP, WDR1, WDR20, WDR3, WDR37, WDR48, WDR5, WDR55, WDR6, WDR73, WDR75, WDR83, WDR83OS, WDR90, WDR93, WDSUB1, WIPF3, WIZ, WSCD1, WSCD2,
XK, XKRX, XPC, XRCC4, XRCC5, YAE1, YBX3P1, YME1L1, YRDC, YTHDF3, YWHAQ, YWHAZ, ZBED5, ZBTB17, ZBTB4, ZBTB48, ZBTB49, ZC3H12C, ZC3H13, ZC3H18, ZC3H3, ZCCHC14, ZCCHC17, ZCCHC18, ZCCHC9,
ZCWPW1, ZDHHC14, ZDHHC16, ZDHHC17, ZDHHC22, ZDHHC23, ZDHHC3, ZDHHC5, ZDHHC6, ZFAND2B, ZFP30, ZFP69, ZFPL1, ZFTRAF1, ZFY, ZFYVE19, ZFYVE9, ZKSCAN2, ZKSCAN4, ZMYND10, ZNF112, ZNF133, ZNF141, ZNF142, ZNF18,
ZNF184, ZNF189, ZNF207, ZNF23, ZNF248, ZNF260, ZNF266, ZNF271P, ZNF300, ZNF302, ZNF354C, ZNF365, ZNF382, ZNF391, ZNF394, ZNF41, ZNF425, ZNF432, ZNF433, ZNF438, ZNF446, ZNF451, ZNF454, ZNF460, ZNF467,
ZNF470, ZNF501, ZNF527, ZNF528, ZNF529, ZNF540, ZNF546, ZNF561, ZNF562, ZNF573, ZNF577, ZNF585B, ZNF597, ZNF598, ZNF615, ZNF620, ZNF628, ZNF653, ZNF670, ZNF670-ZNF695, ZNF677, ZNF688, ZNF69, ZNF696, ZNF697,
ZNF702P, ZNF704, ZNF717, ZNF74, ZNF740, ZNF774, ZNF777, ZNF778, ZNF782, ZNF783, ZNF791, ZNF793, ZNF804A, ZNF830, ZNF833P, ZNF839, ZNF846, ZNF850, ZP1, ZRSR2, ZSCAN12, ZSCAN22, ZSCAN30, ZSCAN31, ZSWIM7
